microRNA set: Cadm3
Species: Mus musculus
Database: miEAA, miRTarBase mature

microRNAs (11):
mmu-miR-19b-3p, mmu-miR-362-5p, mmu-miR-324-3p, mmu-miR-377-3p, mmu-miR-340-5p, mmu-miR-466i-3p, mmu-miR-544-5p, mmu-miR-223-3p, mmu-miR-329-3p, mmu-miR-15a-5p, mmu-miR-362-3p
